Organism: Homo sapiens
Source: DisGeNET, all sources
Class: Disease or Syndrome

Score 0.1 to 0.3 (9):
- DRD2 (dopamine receptor D2)
- HSD3B1 (hydroxy-delta-5-steroid dehydrogenase, 3 beta- and steroid delta-isomerase 1)
- HSD3B2 (hydroxy-delta-5-steroid dehydrogenase, 3 beta- and steroid delta-isomerase 2)
- PRL (prolactin)
- SLC6A3 (solute carrier family 6 member 3)
- SRD5A1 (steroid 5 alpha-reductase 1)
- SRD5A2 (steroid 5 alpha-reductase 2)
- TH (tyrosine hydroxylase)
- ABCC3 (ATP binding cassette subfamily C member 3)

Disease: Chiari-Frommel Syndrome
UMLS: C0008043
